Organism: Homo sapiens
Source: Harmonizome dataset ChEA Transcription Factor Targets
Set type: transcription factor
Association: target gene-transcription factor associations from low-throughput or high-throughput transcription factor functional studies
Measurement: association by data aggregation

Genes (754):
API5 FASTKD2 NAA35 CENPL GTF2B MGAT2 ZNF451 PEX12 ZNF670 TRMT61B VPS37A ARF6 AAGAB C16orf46 EXD3 BLCAP USP1 MRPL9 MTERF3 TEAD1 DDX19A MFAP3 ELF3 MRPL49 CENPBD1P
MTHFSD RPTOR CEP350 EDRF1 CNP INTS12 LASP1 GPR21 WDR62 PCBP1 APMAP GTF2H4 FANCL CSPP1 VCPIP1 TESMIN CDKN1A SNAPC3 HAUS4 ABHD5 SMG7 VPS28 NDUFS3 SCRIB ASH2L
GPR20 CAMKK1 VWA7 SLC20A2 GADD45B CALM1 RBCK1 EIF2B4 NEAT1 HPS1 DNAAF19 SELENOI SNHG5 DCUN1D2 MAT2A ZNF335 ERP29 PSMG2 NUBP2 RABL2A VPS36 TM2D3 FLOT1 RFC3 SLC1A5
ARHGAP39 SNAP47 ZBTB5 SFXN4 NOTCH2NLA RAB14 RWDD1 GNL3 TK1 ZNF425 SLC2A1 METTL4 NDC80 ZBTB4 PES1 PTDSS1 AAMP TADA2A CPPED1 ABRAXAS2 RTL10 DUT PBK ZNF484 C1orf35
NCLN DHX40 UFD1 GPHN SMIM8 PSMA2 MFGE8 CFAP418 MRPS9 H1-0 CPE LGALS1 INTS2 MRPL24 TNFRSF10D TOB2 BAIAP2 EMC3 RMND5A CXXC1 TRIAP1 NOLC1 NME2 PLEKHF2 FASTKD4
TRUB2 MARCKSL1 TRMT2A ATE1 TRMT11 SRRT DDIT3 MRPL13 EIF1 PLPP1 RNF6 SUPT7L IER3 IER5 LENG1 NOTCH2 VPS33A ZNF398 NDUFC2 NSD3 KCNRG UQCRB CFAP20 KCTD18 SELENOH
PTGES3 RAB10 TTC32 DPY19L4 IFT56 HDAC2 PNO1 KIF15 FLJ30679 GORAB TOMM22 PPP1R11 CDKN2C C19orf48P GRK5 SECISBP2 RMDN1 ATP5MK RPL37 PSCA RABGAP1L PIP4K2B TBCK RAB5A SUDS3
USE1 RACK1 ACACA STAM2 CEP76 GADD45A PIH1D1 GUCD1 DENND4A UBQLN1 EXOSC4 PDCD2 DIDO1 CAGE1 METTL2A MRPS24 EFTUD2 RPL23AP7 SIRT7 TMEM250 TRIP4 FAM114A2 MAPKAPK5 SEC61G TRPM7
BANP TUBG1 RPS16 PANK2 CYP2R1 SSBP1 SLC71A1 FTL NELFA MRPL22 RNU11 RMC1 FUS ENY2 HOXB9 SLC35E2A SMC3 PARP2 STAT3 TEFM CDC27 ACTN1 MRPL12 HSP90B1 CHCHD10
WDR36 POLR2A RBM39 CCNC ADAM17 RPS20 MRI1 TMEM230 IFTAP ALG5 MRPS6 MCM5 UQCRQ WDPCP DNAJC25 TOR1AIP1 GSTCD GSK3B VPS9D1 RMDN2 CREBZF SREBF2 RNF138P1 MPHOSPH10 DGCR6L
KNSTRN RNF146 TMBIM4 ASL RPS26 GOSR2 TUBGCP5 C8G GNB1L ZRANB2 EIF3J MORF4L1 RANBP10 OAZ1 HYOU1 STAG1 TTI2 CHRAC1 JUNB ECD PIGX KIF1C VMA12 JRK PIGW
COQ3 DZANK1 NHLRC2 THRAP3 IFT46 ST3GAL2 DFFA NHLRC3 RPL36AL HOXD8 FSCN1 BCL7C CCZ1B VAPB MTBP INVS USPL1 RAD51C TMEM25 MXD3 BAG6 DNTTIP2 RNU4ATAC TSNAXIP1 TPD52L2
POLR3F PCID2 DCAF8 NME1 TM9SF1 TUBGCP6 HNRNPL STRADA POLR3D MRPS5 PRDX1 NECAP1 POLR2J4 MRM1 SPSB3 PGAM1 TAF4B MED10 SLC9D1 STAM TEX30 ITGAV IWS1 C3orf38 MYO1E
WDR11 PPIA GNG10 GPAT4 C11orf58 KNL1 WDR5B TUBA1C HSPA9 RETREG3 SLC4A1AP MRTO4 ZNF555 RPL8 BEND6 RPL21P28 CDK12 SNX14 ELOB FAM174C VASP SUZ12 NOP56 THAP8 RAB33B
RNF216 CEP19 RABL2B MRPS7 HIKESHI DGAT1 CDK10 NOXA1 PANK4 TDRD7 NDUFA10 RANBP1 CDCA2 ZNF77 MED23 VAC14 ZNF133 TACO1 HMBOX1 DDX11L2 HPS6 RSAD1 TCF7L2 ADIPOR2 HSPA1B
BTG1 SEMA6A DDB2 EXOC6B CHERP VDAC2 ARPC5 NUF2 SRP14 RRP7A PRR15L RPL21 ZDHHC4 SF3A3 SPTY2D1 AP3S2 RAB18 IPO13 FZR1 CALM3 DGCR8 CNOT8 PSMD12 AFMID TXNL4A
PLEKHG2 LSG1 FBF1 MRPL21 ARV1 SLC5A3 CYB5D2 SUN2 PRCC EIF3D PCK2 GIN1 GNB2 SLC25A4 KLHL42 SP2 EIF4G2 DMAP1 LYRM4 IGHMBP2 CREM C19orf53 FRY SRRM2 INTS9
ZNF276 DRG1 DNAJA3 TRIM28 BUB3 SMARCE1 EMC1 TTC13 TIPARP COQ4 GPT2 NRM PLEKHM1 TUT1 AKT2 MYO19 PNKD OGT TRIM65 THEM6 MPHOSPH6 PRKCI CCT4 ZNRF2 ACTR10
DYNC1LI2 C5orf24 SNHG29 CYCS SERF1A CYP4V2 CITED2 AJUBA PDP1 STX16 SSU72 C8orf33 PI4K2B PLEKHB2 NOM1 APPBP2 SRD5A1 MTG1 RNF125 PHF20 ZSCAN22 KIAA1143 JPT1 USP2 SLC22A4
GRWD1 SIRT4 PPDPF IQCH RPS6 FAM149B1 RAD54L CACTIN LEMD3 RTTN BAG2 SAR1A TMEM116 YWHAQ STK17A SNX16 SLC6A6 CDK5RAP3 COXFA4 PUF60 WDR41 CUL4A H3-3B SLC35D2 SNHG7
CRTC2 POLDIP2 EDC4 TMEM183A CPLANE2 MAFG PMM1 PCNA-AS1 MLEC RXYLT1 SLC9A8 NF1 PPT1 APIP ID2 SAR1B TRIM25 CCDC90B MICALL1 DNAAF10 AGL M1AP DAXX TUBD1 POLR2E
B3GALT4 SYNRG TMEM214 AMDHD1 RPL13A RBBP5 FYTTD1 KBTBD6 EEF1A2 MEMO1 RSRP1 ZNF561 C12orf57 RGL1 RLF NUDCD1 MRPL58 S100A13 RPS24 VWA8 ATP6V1H GGA3 FBXW5 RIOK1 WWC1
ZNF649 PFN4 AFG3L1P TRIM13 PDCD11 TGDS MAN2C1 KANSL3 PDE6D FAU INCA1 CUTC NUP54 MED17 EIF4ENIF1 SMAGP ERLIN1 GBF1 ICE1 BOD1 L3MBTL2 RPLP0 GULP1 FOXRED1 NDC1
ZKSCAN4 PYGO2 MYL6 SMIM19 RPL35A NUP205 ZC3H3 SLC7A5 VTRNA1-2 CSNK1G3 DNAJA1 RABGAP1 HES1 FAM110A ENO1 RNF149 IPO4 ANG GTF3C3 SRPRA MARCHF3 GOT2 TSN SLC35B1 C18orf32
RPPH1 RUBCN ACAD8 PCBP2 UBE2M ARL6IP1 MINPP1 METTL2B ANKRD40 BTBD10 ZNF226 SCARNA2 GOLGA5 THYN1 MFSD12 CDCA7L POLDIP3 KBTBD4 MDH1 ATP13A1 MDH1B SLBP PSMD1 OSGIN2 C2CD5
RNH1 MYNN GDF15 ZNF579 KXD1 MRPL53 SNHG1 CNOT7 LRRFIP2 EIF3E CALCOCO2 TSEN15 TMEM39A FRA10AC1 PDXDC1 RINT1 AUNIP LRRC56 SFPQ TNKS FARS2 GPR52 VPS25 ATP5MG PTPN23
TBX3 JMJD4 SLC3A2 SUPT4H1 ILF3 SEC11A GATC ARL14EP REXO2 TINF2 SERF1B DCLRE1A SHTN1 ATP5MJ FRMD8 CFAP74 SLC9A1 FRG1 CLEC16A SH3BP5L PM20D2 RPL13AP5 MT1E VTRNA1-3 TMEM170A
AP2S1 PICALM STK4 BSG ANAPC4 TTC33 RNU12 TCP11L1 EZH2 MCEE POLG GJC1 TMEM183BP CLTC B3GNT9 ZNF696 GDPD1 EIF4H BUD13 ZNF616 TMF1 TMEM43 CALM2 CDK1 NSUN2
LAP3 PRDX2 CHTOP INO80C KLHL8 MRPL32 PBRM1 OPA1 MRPL40 SCAF11 ERP44 DPH5 CHCHD4 PROSER1 PRSS30P EBAG9 MINK1 MRPL44 IFNAR1 ITPKA ARFRP1 GID8 RPS8 ACOX3 RGS10
CDT1 AMZ2P1 DPP9 TAF11 MNAT1 PLK2 NUP85 TRABD HPF1 TMEM245 TBC1D22A ALOXE3 PPM1D NME6 TBL3 PINX1 ORMDL3 MRPS31 DARS2 CPOX STXBP1 RAB7A ATXN2L ZC3H10 SLC30A7
SNX17 ATL3 RPS6KB1 NCK1

Gene list: DCP1A
decapping mRNA 1A. Decapping is a key step in general and regulated mRNA decay. The protein encoded by this gene is a decapping enzyme. This protein and another decapping enzyme form a decapping complex, which interacts with the nonsense-mediated decay factor hUpf1 and may be recruited to mRNAs containing premature termination codons. This protein also participates in the TGF-beta signaling pathway. Alternative splicing of this gene results in multiple transcript variants. [provided by RefSeq, Feb 2014] (NCBI Entrez Gene Database, 55802)
Link: http://www.ncbi.nlm.nih.gov/gene/55802
